# negative regulation of protein autophosphorylation

Organism: Homo sapiens
Source: miEAA, miRPathDB GO Biological process mature

microRNAs (3):
hsa-miR-200b-3p hsa-miR-200c-3p hsa-miR-429
